Organism: Mus musculus
Source: Alliance of Genome Resources disease annotations
Evidence codes: IEA electronic annotation

Associated genes (1):
- Mpz (myelin protein zero): implicated via orthology, IEA based on MPZ (Hsa)

Disease: Charcot-Marie-Tooth disease type 2J
A Charcot-Marie-Tooth disease type 2 characterized by hearing loss and pupillary abnormalities and has material basis in heterozygous mutation in the myelin protein-zero gene (MPZ) on chromosome 1q23.
Identifier: DOID:0110157
Synonyms: axonal Charcot-Marie-Tooth disease type 2J; Charcot-Marie-Tooth disease type 2 with hearing loss and pupillary abnormalities; Charcot-Marie-Tooth neuropathy type 2J; CMT 2J; CMT2J
Parent terms: is a Charcot-Marie-Tooth disease type 2; is a autosomal dominant disease; is a sensorineural hearing loss
